# abnormal cochlear sensory epithelium morphology

Organism: Mus musculus (genes given as human orthologs)
Source: Harmonizome dataset MPO Gene-Phenotype Associations
Set type: phenotype
Association: gene-phenotype associations from phenotyping studies of knockout mice
Measurement: association by various assays depending on phenotype

any structural anomaly of the epithelial cell layer containing the sensory hair cells and their associated sensory nerve terminals (Mammalian Phenotype Ontology, MP_0003308)

Genes (154):
ACAN, ACTG1, ADGRV1, ALG10, APOE, ATOH1, ATP2B2, ATP8B1, BARHL1, BBS1, BBS4, BDNF, BSN, CACNA1D, CALCB, CASP3, CDH23, CDKN1B, CDKN2D, CELSR1, CHD7, CHRNA10, CHRNA9, CLDN11, CLDN14,
CLDN9, CLIC5, CLRN1, COL11A1, CYS1, DCHS1, DVL3, EDNRB, ELMOD1, EMX2, EPS8, EPS8L2, ESPN, ESR2, EYA1, FAT4, FBXO2, FGF20, FGFR1, FGFR2, FGFR3, FSCN2, FZD4, GABRA5, GABRB2,
GABRB3, GATA3, GBX2, GFI1, GJB6, GPX1, GRID1, GRXCR1, GSDME, HES1, HES5, HOXA1, HOXB2, HR, IDUA, IGF1R, JAG1, JAG2, KCNJ10, KCNMA1, KCNQ1, KCNQ4, KIT, LAMA2, LHFPL5,
LMX1A, LOC102723475, LOXHD1, LRP6, LRTOMT, MAFB, MARVELD2, MCOLN3, MIR96, MITF, MKKS, MKS1, MPV17, MSRB3, MYO15A, MYO3A, MYO6, MYO7A, NAGLU, NDP, NFKB1, NGFR, NOG, NOTCH1, NR2F1,
NTRK2, NTRK3, OTOF, PAX2, PAX8, PCDH15, PDZD7, POLG, POU4F3, PSAP, PTK7, PTPRQ, RDX, ROR2, S1PR2, SCARB2, SCRIB, SEC24B, SIX1, SLC12A2, SLC12A6, SLC12A7, SLC17A8, SLC19A2, SLC1A3,
SLC26A4, SLC26A5, SLC4A7, SLITRK6, SOD1, SOX2, SPRY2, SRRM4, STRC, SUN1, SYNE4, SYNJ2, TECTA, THRA, THRB, TMC1, TMIE, TMPRSS3, TRIOBP, TSHR, TUB, UCN, USH1C, USH1G, USH2A,
VANGL1, VANGL2, WDPCP, WHRN

Link: http://www.informatics.jax.org/searches/Phat.cgi?id=MP:0003308
